PMC7579924-12920 2020 778 MOESM3 ESM.xlsx-AA-Gene 2 TEAD1
Homo sapiens, Enrichr library Rummagene transcription factors

Study: PMC7579924
Set type: gene sets mined from supplementary tables of open-access papers
Resource: https://rummagene.com/

Genes (15):
WNK1, TGFB1, PRDX2, UQCRC1, DCAF1, U2AF1, TCAP, VDAC3, UQCRC2, SLC13A4, RAB11B, TPM3, ZFR, VAMP8, H2BC13
